folic acid transport (GO:0015884)
Homo sapiens, miEAA, GO Annotations indirect mature

microRNAs (192):
hsa-let-7b-5p, hsa-miR-1-3p, hsa-miR-1207-5p, hsa-miR-1231, hsa-miR-1236-3p, hsa-miR-1238-5p, hsa-miR-1247-3p, hsa-miR-125b-5p, hsa-miR-1273h-5p, hsa-miR-130a-3p, hsa-miR-130b-3p, hsa-miR-132-3p, hsa-miR-134-3p, hsa-miR-138-1-3p, hsa-miR-141-5p, hsa-miR-147b-3p, hsa-miR-16-5p, hsa-miR-1827, hsa-miR-185-3p, hsa-miR-18a-3p, hsa-miR-1909-5p, hsa-miR-194-5p, hsa-miR-19a-3p, hsa-miR-19b-3p, hsa-miR-212-3p,
hsa-miR-219b-3p, hsa-miR-25-3p, hsa-miR-26b-5p, hsa-miR-299-5p, hsa-miR-29b-1-5p, hsa-miR-301a-3p, hsa-miR-301b-3p, hsa-miR-302f, hsa-miR-30b-3p, hsa-miR-30c-1-3p, hsa-miR-30c-2-3p, hsa-miR-3137, hsa-miR-3140-3p, hsa-miR-3151-5p, hsa-miR-3160-3p, hsa-miR-3167, hsa-miR-3180-5p, hsa-miR-32-5p, hsa-miR-335-5p, hsa-miR-339-5p, hsa-miR-3613-3p, hsa-miR-363-3p, hsa-miR-3664-3p, hsa-miR-3666, hsa-miR-367-3p,
hsa-miR-3682-5p, hsa-miR-3689a-3p, hsa-miR-3689b-3p, hsa-miR-3689c, hsa-miR-3689d, hsa-miR-375-3p, hsa-miR-377-5p, hsa-miR-3913-3p, hsa-miR-3914, hsa-miR-3929, hsa-miR-3973, hsa-miR-4257, hsa-miR-4259, hsa-miR-4272, hsa-miR-4283, hsa-miR-4287, hsa-miR-4295, hsa-miR-4300, hsa-miR-4422, hsa-miR-4425, hsa-miR-4433a-3p, hsa-miR-4436b-3p, hsa-miR-4447, hsa-miR-4469, hsa-miR-4472,
hsa-miR-4478, hsa-miR-4487, hsa-miR-4489, hsa-miR-449b-3p, hsa-miR-4511, hsa-miR-454-3p, hsa-miR-455-3p, hsa-miR-4632-5p, hsa-miR-4643, hsa-miR-4649-3p, hsa-miR-4656, hsa-miR-4658, hsa-miR-4668-5p, hsa-miR-4676-5p, hsa-miR-4685-3p, hsa-miR-4687-3p, hsa-miR-4691-5p, hsa-miR-4695-5p, hsa-miR-4704-3p, hsa-miR-4713-5p, hsa-miR-4715-5p, hsa-miR-4722-5p, hsa-miR-4746-3p, hsa-miR-4747-3p, hsa-miR-4753-3p,
hsa-miR-4758-5p, hsa-miR-4763-3p, hsa-miR-4768-3p, hsa-miR-4768-5p, hsa-miR-4775, hsa-miR-4795-3p, hsa-miR-4796-3p, hsa-miR-483-3p, hsa-miR-484, hsa-miR-485-5p, hsa-miR-489-3p, hsa-miR-491-5p, hsa-miR-5008-5p, hsa-miR-501-5p, hsa-miR-510-5p, hsa-miR-512-5p, hsa-miR-514a-3p, hsa-miR-514b-3p, hsa-miR-518a-5p, hsa-miR-520g-3p, hsa-miR-520h, hsa-miR-527, hsa-miR-548e-5p, hsa-miR-558, hsa-miR-5591-5p,
hsa-miR-561-3p, hsa-miR-5681b, hsa-miR-5690, hsa-miR-575, hsa-miR-578, hsa-miR-580-3p, hsa-miR-590-3p, hsa-miR-591, hsa-miR-607, hsa-miR-6081, hsa-miR-6086, hsa-miR-6090, hsa-miR-6134, hsa-miR-6165, hsa-miR-629-3p, hsa-miR-642a-3p, hsa-miR-642b-3p, hsa-miR-6499-3p, hsa-miR-6515-3p, hsa-miR-6516-5p, hsa-miR-665, hsa-miR-668-3p, hsa-miR-6721-5p, hsa-miR-6726-5p, hsa-miR-6735-5p,
hsa-miR-6742-5p, hsa-miR-6779-5p, hsa-miR-6780a-5p, hsa-miR-6788-5p, hsa-miR-6790-5p, hsa-miR-6792-3p, hsa-miR-6793-3p, hsa-miR-6796-5p, hsa-miR-6799-5p, hsa-miR-6808-5p, hsa-miR-6809-3p, hsa-miR-6814-5p, hsa-miR-6827-5p, hsa-miR-6833-3p, hsa-miR-6835-3p, hsa-miR-6844, hsa-miR-6847-5p, hsa-miR-6851-5p, hsa-miR-6858-3p, hsa-miR-6867-3p, hsa-miR-6879-5p, hsa-miR-6880-5p, hsa-miR-6884-5p, hsa-miR-6893-5p, hsa-miR-6895-5p,
hsa-miR-7113-3p, hsa-miR-7153-3p, hsa-miR-7160-5p, hsa-miR-7843-5p, hsa-miR-7847-3p, hsa-miR-7974, hsa-miR-8081, hsa-miR-873-5p, hsa-miR-876-5p, hsa-miR-887-5p, hsa-miR-9-3p, hsa-miR-920, hsa-miR-92a-3p, hsa-miR-92b-3p, hsa-miR-93-5p, hsa-miR-940, hsa-miR-98-5p
